cocaine pharmacodynamics pathway
Homo sapiens, Rat Genome Database Pathway Ontology annotations

The pathway of cocaine-target interaction and of the biochemical or physiological responses to drug. Cocaine has few medical uses, mostly as local anesthetic during surgery. Genetic variations can cause differences in the response of the organism to the drug.

Identifier: PW:0002535
Parent terms: is a cocaine drug pathway
Evidence codes: EXP inferred from experiment

Genes annotated directly: EXP from SMPDB (30):
- ADRA1A (adrenoceptor alpha 1A)
- ATP1A1 (ATPase Na+/K+ transporting subunit alpha 1)
- ATP1A2 (ATPase Na+/K+ transporting subunit alpha 2)
- ATP1A3 (ATPase Na+/K+ transporting subunit alpha 3)
- ATP1A4 (ATPase Na+/K+ transporting subunit alpha 4)
- ATP1B1 (ATPase Na+/K+ transporting subunit beta 1)
- ATP1B2 (ATPase Na+/K+ transporting subunit beta 2)
- ATP1B3 (ATPase Na+/K+ transporting subunit beta 3)
- ATP1B4 (ATPase Na+/K+ transporting family member beta 4)
- CACNA1A (calcium voltage-gated channel subunit alpha1 A)
- CACNA2D2 (calcium voltage-gated channel auxiliary subunit alpha2delta 2)
- CACNB1 (calcium voltage-gated channel auxiliary subunit beta 1)
- CHRNA4 (cholinergic receptor nicotinic alpha 4 subunit)
- CHRNB2 (cholinergic receptor nicotinic beta 2 subunit)
- DRD1 (dopamine receptor D1)
- FXYD2 (FXYD domain containing ion transport regulator 2)
- GRIN1 (glutamate ionotropic receptor NMDA type subunit 1)
- GRIN2A (glutamate ionotropic receptor NMDA type subunit 2A)
- GRIN3A (glutamate ionotropic receptor NMDA type subunit 3A)
- HTR1A (5-hydroxytryptamine receptor 1A)
- KCND2 (potassium voltage-gated channel subfamily D member 2)
- KCNIP2 (potassium voltage-gated channel interacting protein 2)
- OPRM1 (opioid receptor mu 1)
- PCSK2 (proprotein convertase subtilisin/kexin type 2)
- POMC (proopiomelanocortin)
- SCN10A (sodium voltage-gated channel alpha subunit 10)
- SCN1B (sodium voltage-gated channel beta subunit 1)
- SLC6A2 (solute carrier family 6 member 2)
- SLC6A3 (solute carrier family 6 member 3)
- SLC6A4 (solute carrier family 6 member 4)
